GO term: convergent extension
Species: Rattus norvegicus
Database: Gene Ontology annotations
Description: The morphogenetic process in which an epithelium narrows along one axis and lengthens in a perpendicular axis.
Identifier: GO:0060026
Parent terms: is a morphogenesis of an epithelium
Child terms with annotated genes: convergent extension involved in gastrulation (7); convergent extension involved in axis elongation (9); convergent extension involved in organogenesis (8)
Aspect: biological process
Evidence codes: IBA biological aspect of ancestor; ISO sequence orthology

Genes annotated directly (4):
- Lrp6 (LDL receptor related protein 6): acts upstream of or within, ISO
- Wnt5a (Wnt family member 5A): acts upstream of or within, ISO
- Ptk7 (protein tyrosine kinase 7): acts upstream of or within, ISO
- Nphp3 (nephrocystin 3): involved in, IBA

Further genes annotated to more specific terms (12):
Dvl1, Dvl2, Frzb, Mesp1, Sfrp1, Sfrp2, Sfrp5, Trim28, Vangl2, Wnt11, Zfp568, Zfp84
